Obstructive azoospermia
Homo sapiens, Enrichr library DisGeNET

Set type: genes associated with a disease
Resource: https://www.disgenet.org

Genes (36):
AR, CFTR, PRM1, MIR188, MSH4, NANOS1, SI, TGFB1I1, SYCP3, MLH1, SYCE1, CDY2A, SOHLH1, ESX1, CLDN4, TAF4B, RNF14, CDY2B, HSFY2, TEX11, MGAM, CLDN10, TGM4, HSFY1, ADGRG2,
SEMG1, MTHFR, BRD2, SRY, MEIOB, NR5A1, DDX4, KLHL10, ZMYND15, TDRD9, PRM2
